HULC complex
Caenorhabditis elegans, Gene Ontology annotations

A ubiquitin ligase complex that contains two RING finger proteins, which have ubiquitin ligase activity, in addition to a protein with ubiquitin-conjugating enzyme activity; catalyzes the ubiquitination of histone H2B at lysine 119 (or the equivalent residue). In Schizosaccharomyces the subunits are Rhp6, Shf1, Brl2/Rfp1 and Brl1/Rfp2.

Identifier: GO:0033503
Parent terms: is a ubiquitin ligase complex; is a ubiquitin conjugating enzyme complex; part of chromatin
Aspect: cellular component
Evidence codes: IBA biological aspect of ancestor

Genes annotated directly (2):
- rfp-1 (E3 ubiquitin-protein ligase bre-1): part of, IBA
- ubc-1 (Ubiquitin-conjugating enzyme E2 1): part of, IBA
